Organism: Homo sapiens
Source: Harmonizome dataset NURSA Protein Complexes
Set type: protein complex
Association: protein-protein complex associations by identification of protein in complex recovered using IP-MS
Measurement: protein complex by immuno-precipitation followed by mass spectrometry

Genes (126):
BCOR, NUMA1, RPL7A, RBMX, NBEA, SLC38A12, NUCLEOLIN, HSPA2, RPLP0, DDX21, FLNA, TUBB, FASN, HSPA6, SF3B3, SMC2, CDC5L, EEF1A2, GTF3C1, HCFC1, PCBP2, SH3GLB1, BCCIP, TUBA1C, UBA52,
MAD1L1, H1-6, VIM, TBL3, RPS3, RPS4X, MSANTD4, TUBA3E, NOP2, SMARCA5, POLDIP3, GTF3C2, DDX5, CYFIP1, U2AF1, GTF3C4, RPL19, TOP2A, TCOF1, GSTM5, FKBP15, RPL24, HSPA9, HSPA8, RBM15,
NIPBL, RPL23A, RUVBL2, HNRNPU, PAWR, ERCC1, NSD2, RPL13, SLX4, PHC3, EIF6, HSPA1B, GTF3C3, RAB33B, HSPA5, TMPO, NCOA5, PBRM1, RPL10A, C4B, MKI67, ATF7, GTF3C5, PROSER2, DHX9,
TUBB2A, INPP5D, RPL3, EIF4A2, NOP56, POLR1E, TUBB6, HSP90AB1, MTREX, DCD, RPL11, NEXN, SLX4IP, GTF2I, SYCP2L, CIC, HNRNPK, RPL8, PRPF6, SLTM, LMNA, ERCC4, SP1, MDFI, DDX17,
HSPB1, CBX4, WRNIP1, ZNF746, RBBP7, EEF1A1, INPPL1, RUVBL1, STK25, DDX39A, CPSF6, TUBB4B, RPS8, TPR, ALYREF, RPS3A, PCBP1, RPS4Y1, MYH9, LYZ, RFC3, CCNK, TOP2B, EXOSC10, RPL4,
WTAP

Gene set: BL8654 (BCCIP)
